positive regulation of BMP signaling pathway (GO:0030513)
Danio rerio, FishEnrichr library GO Biological Process 2018

Set type: genes annotated to a Gene Ontology biological process

Genes (19):
- acsl4a (acyl-CoA synthetase long chain family member 4a)
- b4galt5 (beta-1,4-galactosyltransferase 5)
- bmp16 (bone morphogenetic protein 16)
- bmp2a (bone morphogenetic protein 2a)
- bmp2b (bone morphogenetic protein 2b)
- bmp4 (bone morphogenetic protein 4)
- fbxl15 (F-box and leucine rich repeat protein 15)
- gata6 (GATA binding protein 6)
- gdf6a (growth differentiation factor 6a)
- lzts2a (leucine zipper, putative tumor suppressor 2a)
- mgaa (MAX dimerization protein MGA a)
- ppp4cb (protein phosphatase 4, catalytic subunit b)
- sfrp1a (secreted frizzled-related protein 1a)
- sfrp5 (secreted frizzled-related protein 5)
- si:ch211-214j8
- snw1 (SNW domain containing 1)
- tll1 (tolloid-like 1)
- tsc22d3 (TSC22 domain family, member 3)
- twsg1b (twisted gastrulation BMP signaling modulator 1b)
